Set: Swelling of limb
Species: Homo sapiens
Database: Enrichr library PheWeb 2019
Set type: genes mapped to variants associated with a trait
Resource: http://pheweb.sph.umich.edu/

Genes (20):
AKR1C2 ARHGAP8 CDIN1 EEF2KMT EPHA7 FOXD3 FTO FUBP3 KALRN MC2R MIPOL1 NRG1 OR2F2 PABPC5 PRPF8 PRR5-ARHGAP8 RP1-241P17.4 RP11-1C1.5 SCAPER SLC12A8
